Organism: Homo sapiens
Source: Gene Ontology annotations
Aspect: cellular component
Evidence codes: IBA biological aspect of ancestor; IDA direct assay; IEA electronic annotation; ISS sequence or structural similarity; NAS non-traceable author statement

Genes annotated directly (13):
- CYFIP1 (cytoplasmic FMR1 interacting protein 1): located in, IDA PMID:18805096
- NLGN1 (neuroligin 1): located in, NAS PMID:25428619
- FMR1 (fragile X messenger ribonucleoprotein 1): located in, IDA PMID:18805096
- SYNDIG1: is active in, IBA | located in, ISS; IEA
- SLC17A6 (solute carrier family 17 member 6): is active in, IBA
- GRIA2 (glutamate ionotropic receptor AMPA type subunit 2): located in, NAS PMID:20032460
- SYT11 (synaptotagmin 11): located in, ISS (part of hippocampal neuron)
- EIF4E (eukaryotic translation initiation factor 4E): located in, IDA PMID:18805096
- SLC17A7 (solute carrier family 17 member 7): is active in, IBA | located in, IEA
- AKAP5 (A-kinase anchoring protein 5): is active in, IBA
- NLGN3 (neuroligin 3): located in, IDA PMID:15620359
- SLC17A8 (solute carrier family 17 member 8): is active in, IBA | located in, IEA
- NLGN4X (neuroligin 4 X-linked): located in, IDA PMID:15620359

Genes annotated directly: located in, IEA (8):
GRIA1, BAIAP2, LRRTM2, SYP, CACNG3, GIT1, NLGN2, SYT1

Genes annotated directly: located in, ISS; IEA (5):
- DLG4 (discs large MAGUK scaffold protein 4)
- ITGA3 (integrin subunit alpha 3)
- NETO1 (neuropilin and tolloid like 1)
- SHANK1 (SH3 and multiple ankyrin repeat domains 1)
- SRPX2 (sushi repeat containing protein X-linked 2)

Genes annotated directly: located in, ISS (6):
GRIN1 ELFN1 FGFR2 PALLD BSN ADCY8

Complexes and other annotated entities (2):
- Amyloid-beta protein 42 oligomeric complex: located in, IDA PMID:17251419; IDA (part of dendritic spine; part of hippocampal neuron) PMID:20032460
- eIF4E-CYFIP1-FMRP translational repressor complex: located in, IDA PMID:18805096

Further genes annotated to more specific terms (35):
ADGRB3, ATP2B3, C1QL1, C1QL2, CADM3, CADPS2, CALB2, CBLN1, CBLN3, CHD4, CNTN6, CTNNA2, GNAO1, GNB5, GPM6A, GRID2, GRID2IP, GRN, ITGB1, KCNJ3, KCNJ9, NLGN4Y, P2RX6, PLXNA4, PLXNC1,
PPP3R1, SHISA6, SLC16A7, SLC6A9, SORT1, SPTBN2, SUSD4, TMEM240, UNC13C, YWHAH

GO term: excitatory synapse
A synapse in which an action potential in the presynaptic cell increases the probability of an action potential occurring in the postsynaptic cell.
Identifier: GO:0060076
Parent terms: is a synapse
Child terms with annotated genes: parallel fiber to Purkinje cell synapse (23); asymmetric, glutamatergic, excitatory synapse (17)
